Organism: Sus scrofa
Source: Gene Ontology annotations
Aspect: biological process
Evidence codes: IEA electronic annotation; ISS sequence or structural similarity

Genes annotated directly (3):
- AQP1 (aquaporin 1): involved in, IEA; ISS
- NUMB (NUMB endocytic adaptor protein): involved in, IEA
- NUMBL (NUMB like endocytic adaptor protein): involved in, IEA

GO term: lateral ventricle development
The process whose specific outcome is the progression of the lateral ventricles over time, from the formation to the mature structure. The two lateral ventricles are a cavity in each of the cerebral hemispheres derived from the cavity of the embryonic neural tube. They are separated from each other by the septum pellucidum, and each communicates with the third ventricle by the foramen of Monro, through which also the choroid plexuses of the lateral ventricles become continuous with that of the third ventricle.
Identifier: GO:0021670
Parent terms: is a animal gross anatomical part developmental process; part of telencephalon development; part of ventricular system development
